microRNA set: cardiac muscle cell action potential (GO:0086001)
Species: Mus musculus
Database: miEAA, GO Annotations indirect mature

microRNAs (27):
mmu-miR-24-3p mmu-miR-31-5p mmu-miR-466d-5p mmu-miR-466i-5p mmu-miR-669g mmu-miR-466k mmu-miR-466n-5p mmu-miR-3065-5p mmu-miR-136-5p mmu-miR-488-3p mmu-miR-26a-5p mmu-miR-466f mmu-miR-466l-5p mmu-miR-15a-5p mmu-miR-466m-5p mmu-miR-669b-5p mmu-miR-466j mmu-miR-33-5p mmu-miR-1954 mmu-miR-741-3p mmu-miR-669m-5p mmu-miR-323-3p mmu-let-7b-5p mmu-miR-340-5p mmu-miR-210-3p
mmu-miR-17-5p mmu-miR-466h-5p
